Organism: Rattus norvegicus
Source: Rat Genome Database disease ontology annotations
Evidence codes: IAGP association of genotype and phenotype; IDA direct assay; IEP expression pattern; IMP mutant phenotype; ISO sequence orthology; ISS sequence or structural similarity

Genes annotated directly (31):
- Ace (angiotensin I converting enzyme): IEP PMID:20798958; IMP PMID:20229187
- Akt1 (AKT serine/threonine kinase 1): IDA PMID:24498161
- Aqp1 (aquaporin 1): IEP PMID:18988797; ISO from CTD PMID:18988797
- C3 (complement C3): ISO PMID:17960140
- Cd14 (CD14 molecule): ISO PMID:20555320 | severity, ISO PMID:20555320
- Cdc25a (cell division cycle 25A): IEP PMID:22155366; ISO PMID:22155366 | treatment, IMP PMID:22155366
- Cftr (CF transmembrane conductance regulator): IEP PMID:18988797; ISO from CTD PMID:18988797
- Cyp4a1 (cytochrome P450, family 4, subfamily a, polypeptide 1): IEP PMID:19129252
- Cyp4a2 (cytochrome P450, family 4, subfamily a, polypeptide 2): IEP PMID:19129252
- Cyp4a3 (cytochrome P450, family 4, subfamily a, polypeptide 3): IEP PMID:19129252
- Cyp4a8 (cytochrome P450, family 4, subfamily a, polypeptide 8): IEP PMID:19129252
- Cys1 (cystin 1): ISO PMID:11854326; ISO from ClinVar PMID:25741868; ISS from MouseDO
- Dync2h1 (dynein cytoplasmic 2 heavy chain 1): ISO from ClinVar PMID:16199547
- Dzip1l (DAZ interacting zinc finger protein 1-like): ISO from CTD PMID:28530676; ISS from MouseDO
- Egfr (epidermal growth factor receptor): ISO from CTD PMID:9486961
- Eln (elastin): IEP PMID:21478483
- Gpbar1 (G protein-coupled bile acid receptor 1): ISO PMID:28543567
- Ift88 (intraflagellar transport 88): ISO from CTD PMID:8191288; ISS from MouseDO
- Mtor (mechanistic target of rapamycin kinase): IDA PMID:24498161
- Myc (MYC proto-oncogene, bHLH transcription factor): ISO PMID:3479800
- Nphp3 (nephrocystin 3): ISO from CTD PMID:12089381
- Panx1 (Pannexin 1): IEP PMID:31630543
- Pik3ca (phosphatidylinositol-4,5-bisphosphate 3-kinase, catalytic subunit alpha): IEP PMID:24498161
- Pkd1 (polycystin 1, transient receptor potential channel interacting): ISO from ClinVar PMID:10854095; ISS from MouseDO
- Pkd2 (polycystin 2, transient receptor potential cation channel): ISO from ClinVar PMID:25741868
- Pkhd1 (PKHD1 ciliary IPT domain containing fibrocystin/polyductin): IAGP PMID:11919560; IEP PMID:14983006; ISO from ClinVar PMID:1189128; 4 more | severity, ISO PMID:12874454 | susceptibility, IAGP PMID:11919560; ISO PMID:11919560
- Pkhd1<pck>: IAGP PMID:11919560
- Slc4a2 (solute carrier family 4 member 2): IEP PMID:18988797; ISO from CTD PMID:18988797
- Src (SRC proto-oncogene, non-receptor tyrosine kinase): ISO from CTD PMID:18385429
- Tmem67 (transmembrane protein 67): IAGP PMID:11095650; IAGP PMID:15052665; IAGP PMID:30705305
- Tmem67<wpk>: IAGP PMID:11095650; IAGP PMID:15052665; IAGP PMID:30705305

Genes annotated directly: ISS from MouseDO (6):
- Tsc1 (TSC complex subunit 1)
- Bicc1 (BicC family RNA binding protein 1)
- Nek8 (NIMA-related kinase 8)
- Arl3 (ARF like GTPase 3)
- Nek1 (NIMA-related kinase 1)
- Sclt1 (sodium channel and clathrin linker 1)

Further genes annotated to more specific terms (3):
Shoc2, Pot1, Alg9

Disease: autosomal recessive polycystic kidney disease
A polycystic kidney disease characterized by the presence of multiple cysts located in the kidney resulting from ciliopathy that disrupts the function of primary cilium, inherited in an autosomal recessive fashion.
Identifier: DOID:0110861
Synonyms: AR-PKD; ARPKD; autosomal recessive polycystic kidney; polycystic kidney disease, infantile, type I
Parent terms: is a autosomal recessive disease; is a polycystic kidney disease
Child terms with annotated genes: polycystic kidney disease 4 (5); polycystic kidney disease 5 (1); Gillessen-Kaesbach-Nishimura Dysplasia (1)
